# Dead-box rna helicases (DEAD)

Organism: Drosophila melanogaster
Source: FlyBase gene groups

Members (33):
- ais (aramis)
- BoYb (Brother of Yb)
- SoYb (Sister of Yb)
- CG9630 (uncharacterized protein)
- Dbp73D (Dead box protein 73D)
- Dbp45A (DEAD box protein 45A)
- vas (vasa)
- CG10077 (uncharacterized protein)
- CG9143 (uncharacterized protein)
- Prp5 (pre-mRNA processing factor 5)
- CG14443 (uncharacterized protein)
- abs (abstrakt)
- pit (pitchoune)
- CG10333 (uncharacterized protein)
- mahe (maheshvara)
- eIF4A (eukaryotic translation initiation factor 4A)
- Ddx1 (Dead-box-1)
- CG7483 (uncharacterized protein)
- Gem3 (Gemin 3)
- Rm62 (Rm62)
- Rs1 (Rs1)
- Ddx56 (DEAD-box helicase 56)
- CG6418 (uncharacterized protein)
- CG7878 (uncharacterized protein)
- Dbp80 (Dead box protein 80)
- Hel25E (Helicase at 25E)
- me31B (maternal expression at 31B)
- CG5800 (uncharacterized protein)
- Dbp21E2 (DEAD box protein 21E2)
- CG8611 (uncharacterized protein)
- CG32344 (uncharacterized protein)
- bel (belle)
- pths (porthos)

Identifier: FBgg0001590
Parent terms: subgroup of Rna helicases (RNAHEL)
